# fructose catabolic process

Organism: Canis lupus familiaris
Source: Gene Ontology annotations
Aspect: biological process
Evidence codes: IEA electronic annotation

The chemical reactions and pathways resulting in the breakdown of fructose, the ketohexose arabino-2-hexulose.

Genes annotated directly (1):
- TKFC (triokinase and FMN cyclase): involved in, IEA

Identifier: GO:0006001
Synonyms: fructose breakdown; fructose catabolism; fructose degradation
Parent terms: is a fructose metabolic process; is a hexose catabolic process
